# NSC-125034

Organism: Homo sapiens
Source: Probes & Drugs

Targets (9):
- ALDH1A1 (aldehyde dehydrogenase 1 family member A1): biochemical pActivity 5.4
- ALOX12 (arachidonate 12-lipoxygenase, 12S type): biochemical pActivity 5.5
- CYP1A2 (cytochrome P450 family 1 subfamily A member 2): biochemical pActivity 5.5
- CYP2C19 (cytochrome P450 family 2 subfamily C member 19): biochemical pActivity 5.5
- CYP2C9 (cytochrome P450 family 2 subfamily C member 9): biochemical pActivity 5.8
- CYP3A4 (cytochrome P450 family 3 subfamily A member 4): biochemical pActivity 5.8
- HIF1A (hypoxia inducible factor 1 subunit alpha): biochemical pActivity 5.5
- HPGD (15-hydroxyprostaglandin dehydrogenase): biochemical pActivity 6.25
- HSD17B10 (hydroxysteroid 17-beta dehydrogenase 10): biochemical pActivity 6.45
